Factor: CG3281 (uncharacterized protein)
Species: Drosophila melanogaster
Database: GTRD 18.06
Method: at least one ChIP-seq meta-cluster of the factor in the promoter, -1000 to +100 bp from the transcription start site

Bound genes (4):
tok, fz, CG13630, jp
